# short-chain fatty acid catabolic process

Organism: Mus musculus
Source: Gene Ontology annotations
Aspect: biological process
Evidence codes: IBA biological aspect of ancestor; IDA direct assay

The chemical reactions and pathways resulting in the breakdown of a short-chain fatty acid. A short-chain fatty acid has an aliphatic tail containing fewer than 6 carbons.

Genes annotated directly (2):
- Ces1d (carboxylesterase 1D): acts upstream of or within, IDA PMID:16804080 | involved in, IBA
- Ces1f (carboxylesterase 1F): acts upstream of or within, IDA PMID:16804080 | involved in, IBA

Genes annotated directly: involved in, IBA (6):
Ces1h, Ces1b, Ces1g, Ces1e, Ces1c, Ces1a

Further genes annotated to more specific terms (2):
- Acads (acyl-Coenzyme A dehydrogenase, short chain)
- Phyh (phytanoyl-CoA hydroxylase)

Identifier: GO:0019626
Synonyms: short-chain fatty acid breakdown; short-chain fatty acid catabolism; short-chain fatty acid degradation
Parent terms: is a fatty acid catabolic process; is a short-chain fatty acid metabolic process
Child terms with annotated genes: 2-oxobutyrate catabolic process (1); butyrate catabolic process (1)
